Organism: Mus musculus
Source: Mouse Genome Informatics, Mammalian Phenotype annotations of single-gene genotypes

Genes whose perturbation gives this phenotype (5):
- Chrd (chordin): Chrd<tm1Emdr>/Chrd<tm1Emdr> PMID:12810603
- Hoxd1 (homeobox D1): Hoxd1<tm1Ddu>/Hoxd1<tm1Ddu> PMID:11511348
- Hoxd3 (homeobox D3): Hoxd3<tm2Mrc>/Hoxd3<tm2Mrc> PMID:10688203
- Nkx3-2 (NK3 homeobox 2): Nkx3-2<tm1Tlu>/Nkx3-2<tm1Tlu> PMID:10572046
- Tbx1 (T-box 1): Tbx1<tm1Pa>/Tbx1<tm1Pa> PMID:11242110

Phenotype: absent arcus anterior
absence of the arch that connects the lateral masses of the atlas anteriorly and articulates with the anterior articular facet of the dens of the axis
Identifier: MP:0010729
Synonyms: absent anterior arch; absent arcus anterior atlantis
Parent terms: is a abnormal arcus anterior morphology
